# BL7477 (CHTF18)

Organism: Homo sapiens
Source: Harmonizome dataset NURSA Protein Complexes
Set type: protein complex
Association: protein-protein complex associations by identification of protein in complex recovered using IP-MS
Measurement: protein complex by immuno-precipitation followed by mass spectrometry

Genes (245):
ACTL6A, ALYREF, ANKRD62, ANLN, API5, BEND7, CCAR1, CCAR2, CCT2, CD2BP2, CHERP, CHLSN, CHTF18, CHTF8, COPZ1, CPSF7, CSTA, CTTN, DCD, DDX17, DDX23, DDX46, DDX5, DDX52, DHX15,
DHX9, DIDO1, DNAJC8, DSCC1, DSP, EEF1A1, EEF1A2, EFTUD2, EIF2AK4, EIF4A3, ENO1, EWSR1, FHL3, FNBP4, FUS, G3BP1, GEMIN5, GTF2I, H1-1, H1-10, H1-3, H2BC10, HNRNPA0, HNRNPA1, HNRNPA2B1,
HNRNPAB, HNRNPH1, HNRNPH2, HNRNPK, HNRNPU, HNRNPUL1, HSP90AA1, HSP90AB1, HSPA1B, HSPA2, HSPA5, HSPA6, HSPA8, HSPB1, IK, ILF2, IQGAP1, KIF23, KIFC1, LMNA, LOX, LSM2, LSM3, LSM6, LSM8,
LUC7L, LUC7L2, MATR3, MDC1, MKI67, MSH6, NONO, NOX1, NPM1, NUDT21, NUMA1, PCBP1, PCBP2, PCBP3, PCNA, POLE, POLE2, POLR1A, PPIH, PPP1CC, PRKDC, PRPF3, PRPF31, PRPF4, PRPF6,
PRPF8, PSPC1, PTBP1, RACGAP1, RANBP2, RBM10, RBM14, RBM17, RBM39, RBM42, RBM6, RBMX, RBMXL1, RFC2, RFC3, RFC4, RFC5, RIF1, RPA1, RPA2, RPL10, RPL10A, RPL11, RPL12, RPL13,
RPL14, RPL15, RPL17P39, RPL18, RPL18P4, RPL19, RPL21, RPL22, RPL23A, RPL24, RPL26L1, RPL27, RPL27A, RPL28, RPL29, RPL3, RPL30, RPL31, RPL32, RPL34, RPL35A, RPL37A, RPL38, RPL4, RPL5,
RPL6, RPL7, RPL7A, RPL8, RPL9, RPLP0, RPLP1, RPLP2, RPRD2, RPS10, RPS11, RPS12, RPS13, RPS14, RPS15, RPS15A, RPS16, RPS17, RPS18, RPS19, RPS2, RPS23, RPS24, RPS25, RPS26,
RPS27A, RPS28, RPS3, RPS3A, RPS4X, RPS4Y1, RPS6, RPS7, RPS8, RPS9, RRP12, RUVBL1, RUVBL2, SART1, SCAF11, SCAF4, SERBP1, SF3A1, SF3A2, SF3A3, SF3B1, SF3B2, SF3B3, SF3B4, SF3B6,
SFPQ, SFSWAP, SMC3, SMNDC1, SMU1, SNRNP200, SNRNP27, SNRNP40, SNRNP70, SNRPA1, SNRPB2, SNRPD1, SNRPD2, SNRPD3, SNRPE, SNRPF, SNRPN, SNU13, SRP14, SRRM2, SRSF3, TAF15, TARDBP, TCOF1, TFIP11,
TOP2A, TOP2B, TUBA1B, TUBA1C, TUBA3E, TUBB, TUBB2A, TUBB4B, TUBB6, TXNL4A, U2AF1, U2AF2, U2SURP, USP39, VIM, WDR82, YBX1, YKT6, YLPM1, ZGPAT
